Organism: Rattus norvegicus
Source: Gene Ontology annotations
Aspect: biological process
Evidence codes: IDA direct assay

Genes annotated directly (1):
- Slc36a2 (solute carrier family 36 member 2): involved in, IDA PMID:20691150

Further genes annotated to more specific terms (2):
Cltrn Ace2

GO term: regulation of proline transport
Any process that modulates the frequency, rate or extent of proline transport.
Identifier: GO:0070881
Parent terms: is a regulation of organic acid transport; is a regulation of amino acid transport
Regulates: regulates proline transport
Child terms with annotated genes: regulation of L-proline import across plasma membrane (2)
